Organism: Rattus norvegicus
Source: Gene Ontology annotations
Aspect: biological process
Evidence codes: ISO sequence orthology

Genes annotated directly (1):
- Med25 (mediator complex subunit 25): involved in, ISO

GO term: positive regulation of mediator complex assembly
Any process that activates or increases the frequency, rate or extent of mediator complex assembly.
Identifier: GO:2001178
Parent terms: is a positive regulation of protein-containing complex assembly; is a regulation of mediator complex assembly
Regulates: positively regulates mediator complex assembly
